# FAHFA hydrolase activity

Organism: Rattus norvegicus
Source: Gene Ontology annotations
Aspect: molecular function
Evidence codes: IEA electronic annotation; ISO sequence orthology

Catalysis of the hydrolysis of the ester bond in a fatty acid ester of a hydroxy fatty acid (FAHFA), yielding a free fatty acid and a hydroxy fatty acid. FAHFAs are a class of endogenous bioactive signaling lipids in which a fatty acid is esterified to a hydroxyl group on a second fatty acid backbone.

Genes annotated directly (3):
- Aig1 (androgen-induced 1): enables, IEA; ISO
- Cel (carboxyl ester lipase): enables, IEA
- Adtrp (androgen-dependent TFPI-regulating protein): enables, IEA; ISO

Identifier: GO:0120573
Synonyms: fatty-acid ester of hydroxy-fatty-acid hydrolase activity
Parent terms: is a carboxylic ester hydrolase activity
